PMC9702864-12985 2022 1930 MOESM3 ESM.xlsx-only Sepsis Down-Gene Id
Homo sapiens, Enrichr library Rummagene signatures

Study: PMC9702864
Set type: gene sets mined from supplementary tables of open-access papers
Resource: https://rummagene.com/

Labelled down (712):
AAAS, AARSD1, ABCE1, ABHD12, ABHD6, ACADS, ACD, ACOT1, ACOT2, ACTL6A, ADA, ADAT1, ADCK5, ADGRG1, AEN, AHCY, AIP, AKR1B1, ALDH18A1, ALDH1B1, ALG1, ALG12, ALG1L2, ALG3, ALG8,
ALG9, ALKBH3, AMDHD2, AMIGO2, AMIGO3, ANAPC2, ANGEL2, ANKMY2, ANKRD16, ANKRD39, ANTKMT, ANXA2R, ANXA6, AP5S1, APOBEC3B, APOBEC3D, APOBEC3F, APOBEC3G, APOBEC3H, APOOL, AQP3, ARL2BP, ARMC1, ARMC6, ARMCX5,
ASB6, ASF1A, ASF1B, ASTE1, ATAD3A, ATAD3B, ATAD3C, ATP13A1, ATP5F1D, ATP5MC1, ATRIP, ATXN7L1, ATXN7L2, B4GALT7, BAG2, BBS4, BCAT2, BCS1L, BET1L, BIRC3, BLMH, BLOC1S4, BOLA1, BORA, BTLA,
BUB3, BUD23, BZW2, CAAP1, CAMKMT, CAPN2, CASP6, CASP8AP2, CBY1, CCDC25, CCDC28B, CCDC6, CCDC66, CCDC86, CCNB1IP1, CCND2, CD180, CDCA4, CDK4, CDK5RAP1, CENPK, CENPL, CENPT, CENPV, CEP128,
CEP41, CEP44, CES4A, CFAP20, CFAP298, CHADL, CHAMP1, CHCHD10, CHD1L, CHST12, CHTF18, CIAO3, CIAPIN1, CISD3, CLCC1, CLNS1A, CLPP, CNOT10, CNOT9, COA4, COA7, COX10, COX11, CPSF4, CRELD1,
CSE1L, CST3, CTLA4, CTPS1, CTU2, CUL1, CUTA, CXXC1, CYB5B, DCP1B, DCTPP1, DCXR, DDB2, DDX20, DDX50, DHODH, DHRS4, DHRS4L1, DHRS4L2, DIPK1A, DKC1, DLAT, DNAAF2, DNAJC18, DNAJC2,
DNASE2, DNPH1, DOK2, DOLK, DOLPP1, DPH1, DPH2, DRC2, DTWD1, DVL2, DYRK1B, E4F1, EBAG9, ECHS1, ECI1, EEF1AKMT1, EEF2KMT, EFCAB10, EFNB1, EI24, EIF3G, EIF5B, ELAC1, ELP5, ELP6,
ENGASE, EPHB6, ERCC1, ERCC3, ERMARD, ESF1, EXOSC2, EXOSC7, EXOSC9, FAABTP, FAHD2A, FAHD2B, FAM162A, FAM174C, FAM234B, FAM3C, FAM76A, FAM86B1, FAM86B2, FANCD2, FANCE, FARS2, FARSA, FARSB, FASTK,
FASTKD4, FBXL14, FBXO4, FBXW9, FDX2, FGF5, FLAD1, FLVCR1, FN3KRP, FOLR2, FOLR3, FOXP1, FTSJ1, FUT8, G3BP1, GABPB2, GALK2, GAR1, GATD3, GCDH, GFER, GIMAP7, GLMN, GLO1, GMPS,
GNGT2, GNL1, GORASP2, GOT1, GOT2, GPBAR1, GPHRA, GPHRB, GPN1, GPR25, GPS1, GRAMD1C, GRWD1, GSS, GSTP1, GTF3C1, GTPBP4, GTPBP8, HACD3, HADH, HBZ, HDHD5, HEATR3, HEXA, HIGD2A,
HIGD2B, HINT2, HIRIP3, HMGN3, HMOX2, HNRNPH1, HOPX, HOXB2, HSD17B10, HSPA9, HSPBP1, HYI, ICAM2, ICMT, IDE, IDH3B, IFT43, IFT74, IL12RB1, ILKAP, IMP4, INTS7, IPO4, IQCB1, ITPA,
JMJD8, KANSL2, KIF22, KIFAP3, KIFBP, KLC2, KLC4, KLHDC3, KLHDC4, KLHL26, KLRD1, KYAT1, L2HGDH, L3HYPDH, LACTB2, LAGE3, LDAH, LEPROTL1, LGMN, LIAS, LIN52, LMLN, LMNB2, LUC7L2, LYAR,
M6PR, MAGED1, MAGEH1, MAGOHB, MAML2, MCM3, MCRIP2, MCUB, MECR, MEGF6, METAP2, METTL1, METTL13, METTL17, METTL2A, METTL2B, METTL3, MFSD8, MICOS13, MIDEAS, MIEF2, MIER2, MIF4GD, MIGA2, MIMS1,
MLLT11, MLST8, MNAT1, MON1A, MPHOSPH10, MPV17, MRE11, MRM2, MRM3, MRNIP, MROH8, MRPL19, MRPL2, MRPL24, MRPL38, MRPL4, MRPL43, MRPL45, MRPL49, MRPL57, MRPL9, MRPS12, MRPS18B, MRPS2, MRPS24,
MRPS25, MRPS26, MRPS30, MRPS34, MRPS35, MRPS9, MRRF, MRS2, MRTO4, MSANTD4, MSTO1, MTAP, MTFP1, MTG1, MTHFD1, MTLN, MTMR2, MTO1, MTPAP, MVD, MZT2A, MZT2B, N4BP2L1, NAA15, NAE1,
NAGLU, NARS2, NAXE, NDC1, NDUFAF4, NDUFV1, NEK8, NELFCD, NFS1, NHEJ1, NHERF1, NHP2, NICN1, NIP7, NIT2, NLRP2, NLRP7, NMRAL1, NOC2L, NOC4L, NOD1, NOL4L, NOSIP, NPM1, NPRL2,
NSMCE4A, NT5C, NTMT1, NUBP2, NUDT14, NUDT15, NUP42, NXT1, OAZ3, OGFOD3, ORC5, ORMDL3, OSBPL5, OSGEP, OXCT1, P3H1, PACC1, PAK1IP1, PALB2, PAQR7, PARP16, PBDC1, PBXIP1, PDCD1, PDCD2,
PDCD2L, PDRG1, PEMT, PEPD, PEX3, PHB1, PI4K2B, PIGM, PIGU, PINX1, PLA2G4C, PLAAT3, PLCD1, PLD3, PLEKHH1, PLPP5, PLPP6, PMM2, PMS1, PMS2, PNO1, PNOC, PNPO, PNPT1, POGLUT1,
POLD1, POLD2, POLE3, POLM, POLR2D, POLR3D, POLR3H, POP5, PORCN, PPAT, PPIE, PPM1K, PPOX, PPP5C, PRF1, PRIM1, PRIMPOL, PRKAG2, PRKRA, PRMT3, PRMT9, PRPF31, PRPS1, PRR29, PSEN2,
PSIP1, PSMG4, PTER, PTGES3L-AARSD1, PTP4A3, PTRH1, PUF60, PUM3, PUSL1, PWP1, PWWP2A, PWWP2B, PYCR2, PYGB, QDPR, QPCTL, RAB30, RABGGTA, RABL6, RAD18, RANGRF, RASSF1, RBBP7, RBM43, RBM4B,
RDH14, RELL2, RETREG1, RINT1, RIOK1, RITA1, RMND1, RNASEH1, RNASEH2A, RNASEH2B, RNF121, RNF26, RNPS1, RP9, RPAIN, RPAP2, RPAP3, RPP21, RPP25, RPP30, RPP38, RPUSD3, RRM1, RRP1, RRP7A,
RRP7BP, RRP9, RRS1, RSL1D1, RTN4IP1, RUNX2, RUVBL1, RWDD2B, SAAL1, SAC3D1, SAE1, SAMM50, SARS2, SCAMP3, SCFD2, SDHAF1, SERPINF1, SESN1, SET, SETD4, SETSIP, SF3A3, SFXN3, SH2D1B, SH2D2A,
SHLD2, SIGMAR1, SIK2, SIVA1, SLC25A17, SLC25A30, SLC25A42, SLC27A4, SLC2A13, SLC2A8, SLC30A5, SLC33A2, SLC35B2, SLC35C1, SLC35D4, SLC38A7, SLC52A1, SLC52A2, SLC5A6, SLC66A3, SLC9A4, SLFN11, SLFN13, SMAD5, SMC2,
SMC5, SMDT1, SMYD2, SMYD3, SNRNP40, SNRPA, SNU13, SNX5, SOCS2, SP140, SP140L, SPNS1, SPON2, SPRYD3, SPRYD4, SRM, SRP68, SRR, SRSF6, SSBP2, SSRP1, STARD7, SUPV3L1, SUV39H1, SYNCRIP,
SYNGR1, TADA1, TADA2A, TAF6, TAF6L, TARBP2, TARS2, TDP1, TDRD3, TECR, TEDC1, TEX264, TFAM, TFB1M, TFB2M, TGIF1, THAP3, THG1L, THOC1, THOC3, THOC6, THOP1, THRA, TIMM22, TIMM44,
TIMM50, TIMM8A, TIMM9, TLR7, TMA16, TMCO4, TMEM129, TMEM147, TMEM156, TMEM160, TMEM18, TMEM186, TMEM259, TMEM263, TMX2, TOE1, TOMM40, TRAF2, TRAP1, TRIM26, TRIM59, TRUB2, TSEN15, TSFM, TSPAN3,
TSPYL2, TSR2, TTC4, TTC5, TTC7A, TUBG2, TVP23B, TVP23C, TVP23C-CDRT4, TXLNA, TYW3, U2AF1L4, UACA, UAP1L1, UBA7, UBAP2, UBE2E2, UFSP2, UHRF2, UMPS, UPF3A, UQCC1, URM1, USP21, USPL1,
UTP15, UTP4, UXS1, VAMP2, VARS1, VPS45, WDR18, WDR4, WDR75, WDR76, WEE1, WFS1, WRAP53, XPA, XPNPEP3, XRCC6, ZDHHC24, ZDHHC4, ZFP69, ZFYVE19, ZKSCAN3, ZKSCAN4, ZNF124, ZNF136, ZNF266,
ZNF296, ZNF324, ZNF324B, ZNF446, ZNF561, ZNF562, ZNF593, ZNF670, ZNF707, ZRANB3, ZSCAN26, ZW10
